FAM131A (Homo sapiens): relations recorded in MSigDB transcription factor motif sets

FAM131A has its expression controlled by ATF1; ATF2; ATF3; ATF4; CREB1; GATA1; GATA2; JUN; MAZ; NHLH1; PITX2; REPIN1; RFX1; ZEB1.